deafness-dystonia-optic neuronopathy syndrome
Homo sapiens, Rat Genome Database disease ontology annotations

A mitochondrial metabolism disease that is characterized by hearing loss that begins early in life, problems with movement, impaired vision, and behavior problems, and has material basis in mutations in the TIMM8A gene resulting in abnormal protein transport within the mitochondria.

Identifier: DOID:0050757
Synonyms: DDP; DDS; deafness (DFN-1) dystonia, mental deficiency and blindness; deafness-dystonia-optic atrophy syndrome; deafness dystonia syndrome; Jensen syndrome
Parent terms: is a cortical deafness; is a intellectual disability; is a dementia; is a syndrome; is a dystonia; is a optic atrophy; is a mitochondrial metabolism disease; is a Deaf-Blind Disorders
Evidence codes: EXP inferred from experiment; IAGP association of genotype and phenotype; ISS sequence or structural similarity

Genes annotated directly (2):
- TIMM8A (translocase of inner mitochondrial membrane 8A): EXP from CTD PMID:11803487; IAGP from ClinVar; IAGP from OMIM; 11 more
- KIAA0586 (KIAA0586): IAGP from ClinVar PMID:25741868
